Organism: Homo sapiens
Source: Enrichr library lncHUB lncRNA Co-Expression
Set type: genes whose expression correlates most with the named gene across public RNA-seq samples
Resource: https://amp.pharm.mssm.edu/lnchub/

Genes (100):
SMOC1, RFX4, ALDH5A1, TMOD2, GFAP, ABAT, NTSR2, SLCO1A2, PHLPP1, CASTOR3P, SCRG1, KYAT1, SCD5, IL17D, CTNND2, AMER2, HEPN1, SPARCL1, TTYH1, SNN, ADCY8, MOCS1, PHACTR3, NDRG2, KLHL32,
FAM13C, PHYHIPL, SLC25A53, KCNN3, NTRK2, SLC25A18, ADCYAP1R1, GRIA3, BAALC, CDH20, FEZ1, VXN, WASF3, GPRC5B, THRA, KLF15, LSAMP, MTURN, RFTN2, ENHO, NKAIN4, APC2, PURG, FXYD6, PAQR6,
SYTL4, PCYT1B, GRIK4, DCLK2, NCAM1, QKI, HEPACAM, GPM6A, SLC6A1, FRMPD3, PPP2R2B, TPPP2, LIX1, MASP1, RAB41, SYT11, GALNT13, AHCYL1, ALDOC, PLEKHB1, KCNJ10, CMTM5, FUT9, RND2, MTSS2,
FAM181B, CACNG7, DAAM2, RTN1, FMN2, OLIG2, MIR9-1HG, LUZP2, ETNPPL, IQCK, GPM6B, FAM107A, MRO, SMIM45, KIF1B, PEA15, SMOX, RASL10A, ATP6V1G2, TSC22D4, ADCY2, TAFA5, MLC1, SCHIP1, DTNA

Gene set: LINC00844
